Organism: Macaca mulatta
Source: Gene Ontology annotations
Aspect: biological process
Evidence codes: IEA electronic annotation

Genes annotated directly (2):
- LRRC23 (leucine rich repeat containing 23): involved in, IEA
- RSPH9: involved in, IEA

GO term: radial spoke assembly
The aggregation, arrangement and bonding together of a set of components to form the radial spoke, a protein complex that links the outer microtubule doublet of the ciliary or flagellum axoneme with the sheath that surrounds the central pair of microtubules.
Identifier: GO:0062177
Parent terms: is a protein-containing complex assembly; part of axoneme assembly
